# Mafb (MAF bZIP transcription factor B)

Organism: Mus musculus
Source: DoRothEA
Confidence scale: A (highest, curated) to E (lowest, predicted from motifs or co-expression)

Confidence C, positive mode of regulation (53):
Tns3, Zmiz1, Hdac4, Daam1, Zfp407, Dock4, Cpeb4, Slc39a11, Tbc1d14, Srpk2, Elmo1, Akap13, Sox9, Prex1, Jmjd1c, Cacna1d, Kcnmb2, Dtna, Syne1, Mmp9, Tjp2, Smyd3, Sec14l1, Adamts2, Apbb2,
Rtn1, Wdfy3, Tacc2, Dst, Fmn1, Arhgap24, Phldb2, Snx29, Prdm1, Flnb, Klf9, Cacna2d3, Trio, Clip4, Dse, Pcsk2, Tent5b, Mtss1, Ankrd17, Appl2, Nbas, Zbtb20, Dip2c, Nav2, Tbxas1,
St18, Spag9, Tenm2
